Organism: Canis lupus familiaris
Source: Gene Ontology annotations
Aspect: biological process
Evidence codes: IBA biological aspect of ancestor; IEA electronic annotation

Genes annotated directly (1):
- INPP5J (inositol polyphosphate-5-phosphatase J): involved in, IBA

Genes annotated directly: involved in, IEA (7):
- CDH5 (cadherin 5)
- CLIP3 (CAP-Gly domain containing linker protein 3)
- EML2 (EMAP like 2)
- SNCA (synuclein alpha)
- STMN2 (stathmin 2)
- TBCD (tubulin folding cofactor D)
- TUBB4A (tubulin beta 4A class IVa)

GO term: negative regulation of microtubule polymerization
Any process that stops, prevents, or reduces the frequency, rate or extent of microtubule polymerization.
Identifier: GO:0031115
Synonyms: down regulation of microtubule polymerization; down-regulation of microtubule polymerization; downregulation of microtubule polymerization
Parent terms: is a negative regulation of microtubule polymerization or depolymerization; is a regulation of microtubule polymerization; is a negative regulation of protein polymerization; is a negative regulation of supramolecular fiber organization
Regulates: negatively regulates microtubule polymerization
